Organism: Homo sapiens
Source: ChIP-Atlas target genes
Method: ChIP-seq peaks within 5 kb of the transcription start site, averaged over public experiments; at most 1,000 genes are listed

Genes ranked by mean peak score (1000):
MAP1LC3C, CALCOCO1, STRA8, S100A14, HM13, USP32, TUBB2A, PRPH, MTRNR2L1, MTRNR2L2, MSH3, DHFR, GRSF1, DUX4, DST, MTRNR2L8, RPL27, PSMF1, MMUT, CENPQ, CLDN19, PDLIM2, BCAS4, CD55, HSPE1-MOB4,
HSPE1, HSPD1, PARP4, INO80C, CCNT1, MRPS18B, CCDC97, ANKRD36C, NR2C2AP, NCAN, IPO4, POLK, CERT1, HPCAL1, S100A2, FOXN2, TET3, ANKRD36, TATDN1, NDUFB9, NRAS, ZP3, P2RX7, FRG2C, RRP15,
ZNF335, SPRY4, ACYP1, EIF1, PICALM, PHF5A, ACO2, NCOA3, CDKL2, NFU1, RPL37, SCFD1, VIM, CARS2, IBA57, GET4, PDCD6, ZC2HC1C, TRIM37, SPATC1L, RIF1, RUVBL1, PNKD, PRELID2, IFRD1,
GRK6, UBA52, KMT2A, TMEM222, GSN, SDE2, SNX15, SPACA9, AK8, ACOT7, RASAL1, CEP15, TXNDC11, MLH1, EPM2AIP1, HYAL1, ZNF274, TRABD, FUT1, FGF21, HDAC4, CLTC, PSMD9, HPD, PRKAB2,
CHD1L, ZMPSTE24, ERLIN2, UPK3BL1, CPPED1, UPK1B, FGF1, ATRIP, GNAI2, UBA6, STMP1, RBSN, PLIN3, TMBIM1, FRG2, CTNNB1, CRBN, ZNF860, OSBPL10, GMFB, DCLK1, EFEMP2, COL23A1, NBPF1, PPP1R14B,
PRDX1, SELENOW, OSBPL2, MYORG, SPMIP6, MRPL44, CCNT2, MECR, PDCD6IP, CAST, HIBCH, ATXN1L, METTL2A, RNASEH1, TNFRSF19, NDRG1, PTPRH, WDR43, C10orf143, RARG, ELF1, PPP3CB, LDHD, POLI, TRIP13,
BRD9, TEAD2, DKKL1, TAMM41, LAMA3, SPA17, SIAE, JUP, ESYT1, SMG5, SACK1A, RTN4, LRP10, PRMT2, LAD1, AFF4, AP2B1, RNF14, RNF187, KRT8, TAP1, PSMB9, TUT7, PLEKHG5, PPP2R5B,
DCAF10, HNRNPA1L2, SNAPC3, DTD1, CRCP, NHP2, IVL, POLA1, MIB1, ARL6IP1, NUDT16, MTLN, ZBTB37, SCAPER, ARHGAP32, MRPS31, SPAG9, RALGDS, DOCK6, VCPKMT, ZMYM6, HUS1, CLPB, FBXW7, SPATA46,
C1orf226, RASA3, BAIAP2, KCTD5, SEMA4B, FMN1, TTC4, VRK2, PIK3R1, GATAD2A, SYBU, MED20, BYSL, AVPI1, DHDDS, GXYLT1, SNRPE, CUL7, LOC114841035, FKBP2, ANKRD36B, HNRNPUL1, SLC25A16, ISG20, LTA4H,
BRPF1, IQCH, AAGAB, PPP1R18, SLC6A9, RETREG2, CNPPD1, PARP2, ZNF581, ZNF580, CCDC106, UBC, UCKL1, STK40, INKA2, SLC25A45, FRMD8, DGLUCY, PIF1, HNRNPD, C6orf132, RGPD2, RGPD1, EEF1A1, TMEM242,
WNT2B, TMEM126B, DLG2, CEP164, GNAI3, STARD9, CERS5, PAFAH2, TOB2, DDX20, ZNF391, COL1A1, ITPKC, COQ8B, RAB3A, HEMK1, C3orf18, LUC7L3, NRM, ANXA8L1, NOTCH3, AKAP12, H4C8, LARP1, NAA80,
HYAL3, CYCS, MICU1, MTHFD1, NEFL, HSP90AA1, RAB22A, DYNC2H1, RPS7, C4orf36, ZNF668, SAMD1, PANX1, INTS12, GSTCD, ZCCHC24, SDHAF3, ASMT, IGSF9, SYT7, FRAT2, CCDC88A, PLXNB1, SLC24A1, INTS14,
SLC25A51, LRRFIP2, FOSL1, SHISA5, ITGB4, BRD2, ASMTL, NOLC1, UPK3BL2, NMNAT1, LZIC, AGA, ZFYVE1, KNTC1, WBP4, ANXA8, WDFY2, MBD2, EIF4A3, USPL1, HMGB1, RAET1L, CHIC2, SLC33A1, LSG1,
PRKAG1, RNF223, POLG2, SPEGNB, GMPPA, WASHC2A, SGO2, TPRG1, BCKDHB, BORCS5, SCRIB, TMEM52, CALML6, STARD4, AHCY, ITSN1, CRYZL1, GPX1, MET, FAM227B, DTWD1, TATDN3, NSL1, WBP1, INO80B,
GINS3, FBXO22, FERMT1, MOB3A, IZUMO4, SLC30A6, SCN9A, FUT4, WDHD1, SOCS4, RPL5, RET, CLUH, LATS1, MINDY2, CXXC5, ABLIM1, TP53, SLC44A1, ARRDC2, H2BC26, H2AC25, AAMP, PPT1, JUNB,
UACA, ASH2L, ZC3H10, RPL41, ASB2, PUF60, AMZ2, PPID, RTF2, B4GALNT4, EVPL, RAB5A, EFHB, CCDC90B, NOTCH2NLA, NOP16, HIGD2A, TCF3, LGR6, ZSCAN2, PLAAT3, TRIM36, RABEP2, TES, HIP1R,
KANSL1, CLCC1, SEMA3F, POC1A, DCK, STX7, SLBP, DYNC1I2, ZNG1E, CBR3, UBASH3B, SUGT1, SCN3B, IFRD2, ZNF197, DYNC2I2, ZNF761, DDX59, RSRP1, CNIH1, TM9SF2, PPIA, KLF3, NFKBIL1, ATP6V1G2,
PSMG4, RIOK3, THRAP3, TGFB1, VPS13A, ZBED11, NOTCH2NLC, ERVH48-1, JRKL, CCDC82, ZNG1C, TMSB10, NPC2, ISCA2, LRRC57, HAUS2, TBC1D30, S100A5, S100A4, S100A3, PHYHIP, GNS, AGAP11, ADIRF, BCL3,
NANP, MYL12A, SYTL3, SOD2, RPL22, USP31, TSPAN14, NFATC4, OXNAD1, DPH3, DDB2, NDST1, ESRP2, H3C8, H2BC10, SYK, LTBR, ZHX1-C8orf76, ZHX1, RBM47, RAET1E, CYP27C1, GBA1, DDX5, WASF2,
P2RY2, GJB4, TINF2, SRPRA, PDXDC1, BICDL1, SMARCAL1, KMT5A, TRIP4, CNOT8, NOXA1, ZNF133, SEC11A, EEIG1, RPS3A, DPEP2, PRODH, MRPL1, LOC102724788, IL15, TRMT2A, RANBP1, CLPTM1, WASHC2C, PLK3,
TBC1D19, PINX1, EIF3M, MARCHF8, SNRNP200, DYNLT1, LMNA, MRPS35, EVPLL, FURIN, PRDM8, MRPL55, BCL2L1, TUBB3, MC1R, CTCF, POLDIP3, HEBP2, CHMP3, MGAT4A, HS1BP3, SAMD9, NUP54, RACK1, PLEC,
CPEB3, RPS20, STX16, SMG1, ACKR3, KRI1, KLF9, CDKN2D, ORAI3, ZBTB45, NUF2, PLAAT2, LLGL2, CRIP2, FAM53B, KIFC3, LGALS7, ZNF76, RAB11A, MAP1LC3B2, ITGB1BP1, CPSF3, GRPEL2, MAD2L2, CORO1C,
PTRHD1, DSP, CENPO, WBP1L, ANKEF1, RPL26, GPR148, ZNF239, TCTN1, FRS2, TCF4, HGFAC, CCL26, TMEM79, GUCA2A, ZNG1F, AAAS, HIP1, LYPLA2, ZKSCAN2, WDR97, MAF1, TPK1, SERPINB5, MATR3,
MICAL2, ZNF565, FBXO5, DPY19L4, DHRS12, MAN2C1, HAS1, DDX1, BLTP1, PGLS, SREK1IP1, SLC15A4, NOTCH2, CWC27, LNPEP, ANKRD12, DYRK1B, DHRS13, CD58, E2F2, ZNF805, RNF224, CYSRT1, ALS2, AHCYL2,
KDM3A, CCDC200, SQOR, ZNF621, FXYD3, MRGPRF, LFNG, TCF7, PGK1, LINGO1, ZNFX1, RBM28, PTP4A2, NPW, IFT38, PEF1, CRYAB, SMARCD2, FLVCR2, CAP1, CHD1, TAGLN2, RNF13, KDSR, VPS8,
YWHAZ, STAM, JAK2, ARHGAP30, ATP12A, PERP, GGH, C11orf24, EFCAB14, NAGK, WNT9A, MDP1, HEATR5A, DUSP18, CHMP4A, TRIM8, HCFC2, GLT8D2, EMP3, ODAD1, LPIN3, DNAJC16, CASP9, C17orf75, KRT15,
CTR9, ZNF438, CEP120, MRPL16, NIFK, LRRFIP1, OXSR1, INPP4B, TBC1D14, PACS2, MICAL1, BRF1, SIX5, PPP1R3C, EMP1, SYCE2, ZSCAN31, ZKSCAN3, RHOD, FKBP9, CCDC7, SLC25A20, GABARAPL1, SOX12, MYO18A,
RNF19A, HS3ST6, ADAM17, VPS26C, PDCL3, PKMYT1, TMEM41A, MFSD1, DNAJC13, MED23, DERA, DPPA2, AGTPBP1, ZWILCH, RPL4, SRSF5, SP4, ICE1, CYP2C18, KCNE1, IER3, CFAP92, ZNF436, MRPL40, KIAA1671,
HIRA, CIMIP6, TTC39A, ANAPC4, VPS28, TRDMT1, RAPH1, TOP3B, MRPL22, GEMIN5, B3GALT4, ANKRD40, S100A10, ZNHIT6, CDK11A, WASHC4, S100A11, ZNHIT1, ZNF34, PLOD3, ACTRT3, LYPD3, FEM1C, BPHL, RPS6KA2,
PPP5D1P, PPP4R3A, ENDOV, CALM3, PPIC, ANXA1, WDR74, TRMT1L, SWT1, GSK3B, CELF1, UBE2Z, TPT1, SETD4, FAM177A1, TMEM87A, PARP9, GANC, DTX3L, SLC34A3, HERC4, NADK, SF3B6, FAM228B, RETSAT,
GSPT1, NFX1, MRPL45, SPTAN1, MZT2A, ATXN3, USP35, TEP1, NR4A1, MCM7, KCTD21, COL7A1, AP4M1, EDN1, RPP40, PDLIM7, ADPRHL1, C1orf74, BNIP1, NGEF, LPCAT4, DCAF4, NRBP1, TIMM21, FBXO15,
EXOC1, ZNF446, SLPI, VARS1, TLN1, CREB3, REXO4, ADAMTS13, ZSCAN22, SGPL1, PEX3, CARM1, ADAT2, IMPA1, SPTLC1, TK1, SPHK2, SHBG, FXR2, CEP170B, CALHM3, KRAS, ATIC, SESN1, CEP57L1,
RIMBP3C, RIMBP3B, OSBPL1A, KATNAL1, GSX1, PRPSAP2, MUC1, INAVA, CLK1, SNRPB, TMED7-TICAM2, TMED7, ECT2, STK38L, SIAH1, USP4, GTF2H4, C1orf159, ZNF662, MNMIP1, STK32C, SH2D3A, RALBP1, PRSS8, RAMP2,
PTER, MPC2, DCAF6, TMEM265, HRK, TACC2, IMP4, VMA22, TMEM43, CHCHD4, UBE3B, ATP5MGL, PIBF1, DIS3, INPPL1, ATL1, SETX, GDPGP1, CIB1, DIXDC1, PPP2CA, LRRC27, SSH3, C5orf34, RPL18,
PCNA, SACK1E, C19orf67, NABP1, DOK7, CYP1B1, SMIM14, HNF4A, RCC2, TUBA1A, MTMR4, SPDYE2B, SPDYE2, RNF32, HPS3, CSPG4, MFAP3L, LARS2, CDC73, TSSK2, CASP3, SRMS, GJC2, KLHL26, GJB5,
RNPEP, ANKRD28, ZNF24, ULBP3, UBB, GPR37, FANCF, CPEB2, DUSP1, AHNAK2, VPS52, RPS18, RPL8, CBLC, TEKT2, GPRC5A, ADPRS, UGDH, DUSP12, ST6GALNAC2, MAX, VWA7, MB, PIGV, PCNX2,
AP3M2, KAZN, KATNA1, SLC2A9, LPAR5, KLC2, RRN3, NOP9, HROB, DHRS1, ZNF524, FIZ1, MOB3C, KREMEN1, SAMD4B, NECTIN3, MACROH2A1, ITGB1, ELMOD2, RNF34, METTL8, GNE, DCAF17, SFI1, METTL2B,
CCNL1, SPSB2, SHPK, RBM3, RABL2A, NSFL1C, KATNBL1, CTNS, VPS9D1, FEM1B, INF2, PKIB, KPNA2, HEXIM2, ALOX12B, ZNF793, CUEDC1, ADAM15, ZNF558, MRPL39, GAR1, CPT1A, RIN2, REST, ZNF205,
VCAN, ENTREP1, SLC9A8, PIM1, CCNI, SYT1, SRP68, SNX8, NDUFB3, HYCC2, CRYBG2, ARHGAP27, XPO1, TMEM141, SVIP, SPTLC2, LAMTOR1, CCDC183, ZRANB2, SOWAHC, SEPTIN10, TADA3, SERINC1, PRMT2IP, ARPC4-TTLL3,
ARPC4, UGCG, GSTP1, SPTBN4, HBS1L, CACTIN, PPIP5K2, GIN1, DHRS4, ATP8B2, LAMTOR5, BCAT2, ZNF721, PIGG, OR51B6, ZNF841, PKM, AFDN, TTC21B, STMN1, DENR, LNPK, GLUL, SELENOH, MFSD8

Factor: KLF4 (KLF transcription factor 4)
